Organism: Homo sapiens
Source: Harmonizome dataset DISEASES Text-mining Gene-Disease Association Evidence Scores
Set type: disease
Association: gene-disease associations from automated text-mining of biomedical literature
Measurement: association by text-mining

Genes (197):
CD4, CRP, PDZD11, HTRA3, SFTPD, TNF, TEF, TOB1, PTAFR, ALB, TLR4, MYD88, TAC1, LBP, KAT8, TLR2, ATP12A, ATP4A, TREM1, IL1B, IL10, CCL3, GLRA1, TRPM8, HSF4,
BOLL, IL6, CLEC4D, CXCL8, ITGAM, VASN, POLR3G, ELANE, BCHE, CD79A, CXCL2, CARTPT, STAT3, PI3, ZFP36L1, MPO, LTF, TRPV1, LCN2, CCT2, LCK, CLEC4E, PIGR, LRBA, LY96,
TLR5, TNFRSF1B, JCHAIN, CXCL5, IL17A, CXCR2, UNC119, CSF3, CXCR1, ACE, DEFB4A, MUC5B, C11orf40, ERCC8, OR10K1, CSF2, MAP2K3, KLHL21, ADA, KRT10, CD200, TLR9, ART3, MMP8, ART1,
PITX1, DEFB103B, GPR135, MAP2K2, PIK3C2A, GAA, TF, KSR1, ACE2, ICAM1, CLEC3A, PGLYRP1, MUC1, CLEC2B, WDR5, LACTB, HP, CCL13, BPI, HPR, CLEC10A, AJAP1, XPR1, TREM2, BPIFA1,
TSPO, COPS2, CAMP, CTSB, DPEP1, SPA17, STAT1, CXCL1, CNDP1, AADACL3, HES4, OR10T2, IARS1, FCGR1A, PROS2P, IRAK3, PRKAG2, IRF3, CCL2, CD200R1, RETNLB, RAET1E, CLCN6, TXNDC9, HMGB1,
OR4F29, COL4A6, CD248, LDHAL6B, HGF, NALF2, RD3, SEMA6C, DUSP1, BPGM, CXCL10, PGAM2, FTL, FTH1, C5AR1, IL2RA, CCR2, IFNAR2, TIRAP, PABPN1, RCAN1, PRTN3, RIPK2, LDHAL6A, ECM1,
STING1, HRH2, ITIH4, NLRP3, SDC1, IGLV3-9, KLK11, NPTXR, PTBP1, SDC4, PGAM1, SLC16A2, REXO1L1P, ASPN, NIPBL, ATXN3, MID2, RAB27A, UBA52, GNB1, ACHE, CYP27A1, RDH11, FKBP4, WIPF2,
ZMPSTE24, GK, NAIP, KNTC1, ANO1, NPC2, IGLV2-8, PHF1, NDUFB11, RHCE, TPI1, MYLK, ATRX, ALPG, ALPP, ALPL, PTGIR, DAXX, CHIT1, UROD, COL4A5, NPC1

Gene set: bacterial pneumonia
A pneumonia involving inflammation of the lungs caused by bacteria. (Human Disease Ontology, DOID_874)
